Transcription factor: ETV6 (ETS variant transcription factor 6)
Species: Homo sapiens
Database: ChEA3 tissue library, cervix
Content: genes co-expressed with the factor in samples of this tissue

Co-expressed genes (300):
STAP2, ELF1, FMN1, SSH1, SYK, KCNJ15, HS3ST3B1, HBEGF, RPS6KA6, RNF144B, TAOK3, KCNJ3, RP11-38O23.4, CYB5A, BTBD9, DNMT3A, EYA1, CLDND1, SDC3, SERPINB9, CD47, G0S2, GPR132, SOX11, CMTM7,
ARID3A, CYP20A1, PSENEN, GSAP, SENP2, RBPJ, RP11-217O12.1, IL7R, NEDD4L, ERAP2, PTAFR, MARVELD2, NUMB, GRM3, PDGFA, CCR4, SCYL3, VAMP8, ARHGAP25, FRMD4B, FBXO48, RAP2B, BMPR1B, GABBR2, APOBEC3D,
ITGAX, HOXA5, DOCK8, SGPL1, IL1RN, NDUFB5, TBXAS1, RP11-354K4.1, ARHGDIB, EFCAB11, CD40, SUSD6, LRP12, FYB1, DAPP1, GPR85, BIRC3, CD226, RP11-49K24.6, RHOH, OSTF1, CSTA, LIMS1, MAEA, LIPH,
POU2F2, IL1B, LCP1, SH3BGRL3, TNFSF13B, LAMTOR3, NT5DC3, TMBIM4, SLX4IP, DOCK2, NFKB1, RP11-113I24.1, CASP4, CAPZA2, CNOT6L, CDC42SE2, ZNF414, TNFAIP8, ZPR1, ITGAM, THEMIS2, NEUROD2, PSTPIP2, STK17B, TLR2,
BCL11B, LAIR1, CAMK2B, TNFRSF1B, FERMT3, RSRC1, LCP2, RAC2, CSF2RA, CTD-2245F17.3, CD74, CTSH, PTPRC, PECAM1, ENTPD1, PBDC1, CXCL14, TNFSF15, LYN, TRAF1, TSLIG1, RBX1, BCL10, PEAK3, B3GAT2,
CD4, SLC31A2, KCNJ2, LRAT, PLAUR, AC090602.2, ZNF90, PTGS2, FPR2, HEPACAM, CALCRL, AC010287.1, NCF2, YWHAQP5, RP11-771F20.1, TRPM4, AMPD3, RP11-44M6.3, SNRPB2, CD33, LY9, DHRS3, VRK3, CD58, CORO1A,
RIT1, PPID, HLA-DMA, MS4A2, DSE, PCDH9, WTAP, ARFGAP3, CCR6, PTGIR, CLEC4E, KRABD5, CLEC4D, TRIM38, FPR3, PLEK, MMP9, MAFF, VPS29, SAMSN1, SYT14, RGS10, ZNF844, SEC61G, RP2,
CHST7, ZNF660, KLK10, UBTFL9, UBE2W, CGRRF1, ABRACL, LPXN, TOX4, IFNGR1, FGD4, COMMD6, LANCL3, PLSCR1, CRIPT, EVI2A, CYBB, HOOK3, SINHCAFP3, AHDC1, POMP, GNG10, PLEKHA3, ZNF688, CD53,
MPZL3, ITGB2, RGS18, GPR84, HLA-DRB1, ZNF747, CD3D, ST8SIA4, GMFB, SAMHD1, CABYR, GM2A, TNFRSF9, CHST5, NOS1, NPC2, MRPL47, SERPINA1, TYROBP, HLA-DPB1, UBE2N, SLC11A1, HLA-DPA1, EYA3, FRMPD1,
AQP9, TNRC6C, PARVG, S100B, AC017079.4, LRRC69, TMEM154, ANKRD12, CRB1, RP11-570L14.1, SDHD, ZNF100, PIK3R5, SLC3A1, RP11-270M14.1, MRPS33, ANKRD22, AC091633.2, SLC16A10, CD274, SELENOK, HCLS1, PTPRE, FYTTD1, C6orf132,
ARPC3, PRRG4, IRF2, TMSB4XP4, ATP6V1G1, LYZ, KGD4, PIK3AP1, CHIC2, EFNA5, CD300E, DPPA4, AL513523.1, AL513523.2, ATG3, NAMPT, LY96, FCAR, TMOD3, CFAP20DC, LILRA5, JKAMP, SCARF1, CSF2RB, RNASE6,
CYTIP, ATP6V1D, CD48, RPL21P135, CLEC12A, FCGR3A, TNFAIP6, CCL3L3, LRRC36, AC090498.1, DOCK4, ZNF280B, GK, EREG, PSD4, STMP1, PDCD10, CSF1R, HCK, CADM1, IGSF6, KLRB1, SLAMF8, PPP2R3C, ZNF568
